Set: negative regulation of signaling (GO:0023057)
Species: Caenorhabditis elegans
Database: WormEnrichr library Coexpression Predicted GO Biological Process 2018
Set type: genes predicted for the term from their co-expression with genes already linked to it

Genes (134):
aat-5, abts-3, ace-1, ace-2, acy-1, acy-3, aex-3, atgp-1, avr-15, bar-1, bug-1, C04E12.4, camt-1, cca-1, ccch-1, cccp-1, ceh-18, che-3, ckr-2, clip-1, deb-1, dep-1, dlk-1, dyc-1, eff-1,
egl-10, egl-15, egl-19, egl-44, egl-8, eps-8, exc-5, exc-7, F21D12.3, F43B10.1, F54D1.6, fbl-1, feh-1, frm-1, frm-3, fut-8, gap-1, gar-3, gbb-1, gcy-28, gid-2, gon-1, gpa-17, gpcp-1, gtl-1,
hda-4, hif-1, hlh-11, ipp-5, ist-1, jph-1, kcc-2, kgb-1, kin-2, kin-29, kin-36, lat-2, let-756, lfe-2, lin-14, lin-18, lin-2, lin-59, mca-2, mef-2, mgl-2, mlk-1, mrp-1, myo-1, ncr-1,
nep-2, nhl-1, nhr-3, nlg-1, pat-12, pat-2, pde-4, pdfr-1, pgp-10, plc-1, plx-2, ras-1, rpm-1, saeg-1, sem-4, slo-1, slo-2, sma-10, sma-9, snf-11, snf-12, snf-3, soc-2, sta-2, sulp-8,
tat-2, tax-6, tni-4, tnt-4, tom-1, tpa-1, trak-1, twk-18, twk-8, uig-1, unc-10, unc-103, unc-13, unc-14, unc-36, unc-43, unc-44, unc-49, unc-53, unc-68, unc-70, unc-73, unc-80, unc-82, unc-83,
unc-89, unc-9, unc-96, vab-10, vha-5, vhp-1, Y42A5A.1, Y70G10A.3, ZC190.4
